Gene list: Positive Regulation of Potassium Ion Transport (GO:0043268)
Species: Homo sapiens
Database: Enrichr library GO Biological Process 2026
Set type: genes annotated to a Gene Ontology biological process
Resource: http://www.geneontology.org/

Genes (17):
ACTN2, ADRA2A, AKAP6, AKAP7, AMIGO1, DLG1, DRD1, FHL1, FLNA, KCNE1, KCNE5, KCNH2, KCNN4, KCNQ1, KIF5B, NOS1AP, TREM2
